Organism: Mus musculus
Source: Enrichr library MGI Mammalian Phenotype Level 4 2024
Set type: genes associated with a phenotype
Resource: http://www.informatics.jax.org/

Genes (13):
- Alx1 (ALX homeobox 1)
- Apaf1 (apoptotic peptidase activating factor 1)
- Arl6 (ADP-ribosylation factor-like 6)
- Dyrk2 (dual-specificity tyrosine phosphorylation regulated kinase 2)
- Fgfr2 (fibroblast growth factor receptor 2)
- Foxc2 (forkhead box C2)
- Gli2 (GLI-Kruppel family member GLI2)
- Irf6 (interferon regulatory factor 6)
- Lmo4 (LIM domain only 4)
- Ptch1 (patched 1)
- Tmem107 (transmembrane protein 107)
- Trps1 (transcriptional repressor GATA binding 1)
- Vax1 (ventral anterior homeobox 1)

Gene list: Absent Presphenoid Bone MP:0004449
